Organism: Homo sapiens
Source: Harmonizome dataset HMDB Metabolites of Enzymes
Set type: metabolite
Association: protein-metabolite associations by manual literature curation
Measurement: association by literature curation

Genes (34):
MTTP, SLC27A1, PNPLA3, APOE, APOB, LIPF, CEL, CES1, LPL, MGLL, CPT1B, LIPE, APOC3, APOA1, PLB1, LIPA, APOA5, PNLIPRP2, P4HB, CD36, PNLIP, MOGAT2, APOA4, PNPLA4, LIPG,
CPT1A, CETP, MOGAT3, MOGAT1, LIPC, PNLIPRP1, DGAT2, DGAT1, CPT2

Set: TG(24:1(15Z)/20:4(5Z,8Z,11Z,14Z)/20:2n6)
Link: http://www.hmdb.ca/metabolites/HMDB52224
